potassium:proton exchanging ATPase complex
Homo sapiens, Gene Ontology annotations

A protein complex that possesses hydrogen:potassium-exchanging ATPase activity; characterized in animal cells, where it maintains ionic gradients of K+ at the expense of ATP hydrolysis; The complex contains two obligatory subunits, the catalytic alpha subunit and a glycosylated beta subunit; two additional subunits, gamma and channel-inducing factor (CHIF), may also be present.

Identifier: GO:0005889
Synonyms: hydrogen/potassium-exchanging ATPase complex; hydrogen:potassium-exchanging ATPase complex
Parent terms: is a cation-transporting ATPase complex; is a plasma membrane protein complex
Aspect: cellular component
Evidence codes: TAS traceable author statement

Genes annotated directly (1):
- ATP12A (ATPase H+/K+ transporting non-gastric alpha2 subunit): part of, TAS PMID:8838794
